Organism: Homo sapiens
Source: miEAA, NPInter mature

microRNAs (1):
- hsa-miR-106a-3p

microRNA set: RP11-193H5.1
